# succinate-CoA ligase (GDP-forming) activity

Organism: Aspergillus nidulans FGSC A4
Source: Gene Ontology annotations
Aspect: molecular function
Evidence codes: IBA biological aspect of ancestor

Catalysis of the reaction: GTP + succinate + CoA = GDP + succinyl-CoA + phosphate.

Genes annotated directly (2):
- ANIA_01193 (putative succinyl-CoA synthetase subunit alpha): enables, IBA
- ANIA_02295 (succinate--CoA ligase (GDP-forming) subunit alpha): enables, IBA

Identifier: GO:0004776
Parent terms: is a succinate-CoA ligase activity
